deoxyguanosine catabolic process
Homo sapiens, Gene Ontology annotations

The chemical reactions and pathways resulting in the breakdown of deoxyguanosine, a nucleoside consisting of the base guanine and the sugar deoxyribose.

Identifier: GO:0006161
Synonyms: deoxyguanosine breakdown; deoxyguanosine catabolism; deoxyguanosine degradation
Parent terms: is a 2'-deoxyribonucleoside catabolic process; is a purine deoxyribonucleoside catabolic process
Aspect: biological process
Evidence codes: IBA biological aspect of ancestor; IEA electronic annotation

Genes annotated directly (3):
- GDA (guanine deaminase): involved in, IEA
- PNP (purine nucleoside phosphorylase): involved in, IBA
- XDH (xanthine dehydrogenase): involved in, IEA
